Organism: Homo sapiens
Source: miEAA, miRWalk GO mature

microRNAs (62):
hsa-miR-484, hsa-miR-324-3p, hsa-let-7b-5p, hsa-miR-215-5p, hsa-miR-155-5p, hsa-miR-103a-3p, hsa-miR-93-3p, hsa-miR-615-3p, hsa-miR-18a-5p, hsa-miR-140-5p, hsa-miR-130b-5p, hsa-miR-24-3p, hsa-miR-192-5p, hsa-miR-423-5p, hsa-miR-92b-3p, hsa-miR-200c-3p, hsa-miR-199a-3p, hsa-miR-218-5p, hsa-miR-92a-3p, hsa-miR-23b-3p, hsa-miR-324-5p, hsa-miR-186-5p, hsa-miR-93-5p, hsa-miR-200b-3p, hsa-miR-197-3p,
hsa-let-7e-5p, hsa-miR-328-3p, hsa-miR-20b-5p, hsa-miR-194-5p, hsa-miR-744-5p, hsa-miR-181b-5p, hsa-miR-760, hsa-miR-421, hsa-miR-877-3p, hsa-miR-199a-5p, hsa-miR-25-3p, hsa-miR-150-5p, hsa-miR-34a-5p, hsa-miR-15b-5p, hsa-miR-30c-5p, hsa-miR-149-5p, hsa-miR-374a-5p, hsa-miR-23a-3p, hsa-miR-337-3p, hsa-miR-9-5p, hsa-miR-99b-3p, hsa-miR-182-5p, hsa-miR-18a-3p, hsa-miR-1229-3p, hsa-miR-26b-5p,
hsa-miR-125b-5p, hsa-miR-32-5p, hsa-miR-590-3p, hsa-miR-33a-5p, hsa-miR-16-5p, hsa-miR-429, hsa-miR-30a-3p, hsa-miR-20a-5p, hsa-miR-877-5p, hsa-miR-193b-3p, hsa-miR-21-5p, hsa-miR-181d-5p

microRNA set: GO0035259 glucocorticoid receptor binding
